Organism: Homo sapiens
Source: Harmonizome dataset DISEASES Text-mining Gene-Disease Association Evidence Scores
Set type: disease
Association: gene-disease associations from automated text-mining of biomedical literature
Measurement: association by text-mining

Genes (51):
- GFAP (glial fibrillary acidic protein)
- HRC (histidine rich calcium binding protein)
- PLA2G12A (phospholipase A2 group XIIA)
- ZNF148 (zinc finger protein 148)
- TP53 (tumor protein p53)
- TNFRSF9 (TNF receptor superfamily member 9)
- AGO2 (argonaute RISC catalytic component 2)
- APOC2 (apolipoprotein C2)
- IDH1 (isocitrate dehydrogenase (NADP(+)) 1)
- B3GAT1 (beta-1,3-glucuronyltransferase 1)
- OLIG2 (oligodendrocyte transcription factor 2)
- INA (internexin neuronal intermediate filament protein alpha)
- CYP2A13 (cytochrome P450 family 2 subfamily A member 13)
- THEM5 (thioesterase superfamily member 5)
- PRB3 (proline rich protein BstNI subfamily 3)
- PDGFA (platelet derived growth factor subunit A)
- SYP (synaptophysin)
- AIF1 (allograft inflammatory factor 1)
- GLUL (glutamate-ammonia ligase)
- MAT1A (methionine adenosyltransferase 1A)
- CDKN2C (cyclin dependent kinase inhibitor 2C)
- AKT3 (AKT serine/threonine kinase 3)
- EGFR (epidermal growth factor receptor)
- ERCC2 (ERCC excision repair 2, TFIIH core complex helicase subunit)
- ERCC1 (ERCC excision repair 1, endonuclease non-catalytic subunit)
- TNC (tenascin C)
- BCL3 (BCL3 transcription coactivator)
- PDGFRA (platelet derived growth factor receptor alpha)
- GAS6 (growth arrest specific 6)
- NES (nestin)
- MYC (MYC proto-oncogene, bHLH transcription factor)
- IGF2R (insulin like growth factor 2 receptor)
- CYP2A6 (cytochrome P450 family 2 subfamily A member 6)
- CD82 (CD82 molecule)
- PCNA (proliferating cell nuclear antigen)
- ENO2 (enolase 2)
- C1QBP (complement C1q binding protein)
- F8 (coagulation factor VIII)
- HNF1B (HNF1 homeobox B)
- APPL1 (adaptor protein, phosphotyrosine interacting with PH domain and leucine zipper 1)
- FN1 (fibronectin 1)
- GLS2 (glutaminase 2)
- BSG (basigin (Ok blood group))
- MIB1 (MIB E3 ubiquitin protein ligase 1)
- PTER (phosphotriesterase related)
- CA2 (carbonic anhydrase 2)
- IDH2 (isocitrate dehydrogenase (NADP(+)) 2)
- XRCC1 (X-ray repair cross complementing 1)
- MAP2 (microtubule associated protein 2)
- ODC1 (ornithine decarboxylase 1)
- LGALS3 (galectin 3)

Gene set: mixed glioma
